glycerophospholipid biosynthetic process
Saccharomyces cerevisiae S288C, Gene Ontology annotations

The chemical reactions and pathways resulting in the formation of glycerophospholipids, any derivative of glycerophosphate that contains at least one O-acyl, O-alkyl, or O-alkenyl group attached to the glycerol residue.

Identifier: GO:0046474
Synonyms: glycerophospholipid anabolism; glycerophospholipid biosynthesis; glycerophospholipid formation; glycerophospholipid synthesis; phosphoglyceride biosynthesis; phosphoglyceride biosynthetic process
Parent terms: is a glycerophospholipid metabolic process; is a phospholipid biosynthetic process; is a glycerolipid biosynthetic process
Child terms with annotated genes: GPI anchor biosynthetic process (31); phosphatidylethanolamine biosynthetic process (8); phosphatidic acid biosynthetic process (12); phosphatidylglycerol biosynthetic process (4); phosphatidylcholine biosynthetic process (13); phosphatidylserine biosynthetic process (1); phosphatidylinositol biosynthetic process (4); CDP-diacylglycerol biosynthetic process (5); phosphatidylinositol phosphate biosynthetic process (20)
Aspect: biological process
Evidence codes: IBA biological aspect of ancestor; IEA electronic annotation; IGI genetic interaction; IMP mutant phenotype; RCA reviewed computational analysis

Genes annotated directly (8):
- ALE1 (lysophospholipid acyltransferase): involved in, IGI with SLC1 PMID:17675291; IMP PMID:17675291; IMP PMID:17726007; IMP PMID:17890783; 1 more
- ECT1 (ethanolamine-phosphate cytidylyltransferase): involved in, RCA
- EKI1 (bifunctional choline kinase/ethanolamine kinase EKI1): involved in, RCA
- EPT1 (bifunctional diacylglycerol cholinephosphotransferase/ethanolaminephosphotransferase): involved in, RCA
- PSD1 (phosphatidylserine decarboxylase 1): involved in, IEA
- PSD2 (phosphatidylserine decarboxylase 2): involved in, IEA
- SLC1 (1-acylglycerol-3-phosphate O-acyltransferase SLC1): involved in, IGI with ALE1 PMID:17675291
- YKR070W (uncharacterized protein): involved in, IBA

Further genes annotated to more specific terms (79):
KCS1, CLD1, ATG38, SCT1, GPC1, GPI12, GPI1, CHO2, CMD1, GAB1, STT4, GPI16, SPT14, GPI17, INP53, VPS38, MCD4, GPI14, GPI10, AYR1, PBN1, SMP3, INP54, LSB6, ICT1,
GUP1, ARG82, GPI18, CPT1, VPS34, LAS21, SAC1, GUP2, GPI15, PCT1, YMR1, ARV1, GWT1, VPS30, KAP95, INP52, GPI2, PIS1, VAC14, TAM41, OPI3, ATG14, TED1, ECM18, SAH1,
CKI1, PGA1, ERI1, GAA1, FAB1, DGK1, CDC1, GPI13, GPD1, GPI19, PGS1, CDS1, GPD2, MLG1, CHO1, PER1, MSS4, GPI8, CWH43, INP51, VPS15, DPM1, CRD1, PIK1, GPT2,
SPO14, GEP4, FIG4, GPI11
